# HDAC1 (part 2 of 4)

Organism: Homo sapiens
Source: Harmonizome dataset ENCODE Transcription Factor Targets
Set type: transcription factor
Association: target gene-transcription factor associations by binding of transcription factor near transcription start site of gene
Measurement: transcription factor DNA-binding by ChIP-seq

histone deacetylase 1. Histone acetylation and deacetylation, catalyzed by multisubunit complexes, play a key role in the regulation of eukaryotic gene expression. The protein encoded by this gene belongs to the histone deacetylase/acuc/apha family and is a component of the histone deacetylase complex. It also interacts with retinoblastoma tumor-suppressor protein and this complex is a key element in the control of cell proliferation and differentiation. Together with metastasis-associated protein-2, it deacetylates p53 and modulates its effect on cell growth and apoptosis. [provided by RefSeq, Jul 2008] (NCBI Entrez Gene Database, 3065)

Genes, continued:
ALG9, HPS4, RBAK, SETMAR, ARID1A, CCDC32, MLLT10, PLSCR4, KLHL27, CHP1, POLR2B, CDKN1C, LRRTM1, EMC6, MMRN2, DRD5, NDUFA6, ABRA, POU4F3, FUNDC2, ABHD10, B4GALNT4, MRPS5, SCGB1C1, IFIT3,
FAXC, ATP6V0CP3, COMMD6, RAB42, PYROXD2, MKKS, RASA4CP, RWDD2A, GBX2, NPHP3-AS1, RNASE4, ARCN1, CFLAR, AJUBA, ARHGAP25, HYKK, NDOR1, GNAT1, MIR92A2, GDPD5, CCNE2, AMOTL2, OLIG1, EIF2A, KBTBD2,
CCDC136, OBI1, DCUN1D5, DCTN4, CDK17, DNAJB9, AP3S1, HCN4, COG1, KRTAP12-3, ABCD4, MEST, MIR4472-2, KXD1, CEP126, ADGRG6, ARIH1, CA2, HSPA12A, DGKE, RPL6, PTK6, ARRDC1-AS1, ACSM3, MRPS6,
AP4S1, GPS1, LOC284837, OSBPL5, CTBP2, LOC100129027, ACHE, MIR335, LYPD3, SMAD7, SIGIRR, PALS1, DIPK2A, SLC52A3, GABPB2, PDGFB, LINC01011, SCN9A, NUP160, RPL10, FBXO32, PEPD, RFX1, HNRNPC, C9orf85,
FOSL1, ARHGAP28, CCDC150, MIR760, OSGEP, RANBP9, NGFR, SAMD9L, RPL30, FXYD6-FXYD2, MIR1307, SBNO2, MTERF1, BDKRB2, OLIG2, IRAG2, KLKB1, DHTKD1, NXN, DHRSX, PABIR2, KRTAP6-1, C6orf132, COPS9, TEKTIP1,
LRRC14, NAA11, ADCY4, RBBP8, FAM3C, PILRA, EAF2, ACADSB, CAND1, SLC30A1, CAMK1D, CENPI, GSTCD, FGD5, CCDC138, SCLY, FRMD7, CCNG1, LINC00526, MIR4711, CFP, SLC46A1, GRIK1-AS1, SFRP5, RCAN1,
SLC26A2, PRDX2, NFE2L2, ARPC5L, RNGTT, RPS26, LSS, INSYN2B, GALT, OGFOD1, SLC25A20, GANAB, RRAD, EPGN, LUC7L2, FLJ36000, SLC71A1, MIR148B, LRWD1, RRS1, OR2AE1, AMELX, HUS1, COPS7A, LPAR1,
ARID2, MIDEAS, H2BC26, SET, MIR196A2, EXOSC4, FAM168B, ATP5MC1, SLC38A10, AASDHPPT, CLTB, KRT15, LAMP1, OLMALINC, ENGASE, PEX13, ALLC, PF4V1, ANAPC4, RAD9A, MED21, MYO6, BRI3, POLE2, GYG1,
DCP1A, SCARNA2, CEP97, CEPT1, PIGO, IL34, ATP6V1G2, HPN, GYPE, MIR658, IDH2, SLA2, LOC100287792, ANKRD13C-DT, MIR3127, ANKRD45, FKRP, BRCA1, NEUROD1, PLSCR3, PLPP6, CLRN1, TENT5B, LOC652276, BIN3,
RACK1, FCF1, MFAP3, RRP15, H1-5, LINC00265, CLCN7, ERC1, NARS2, GRWD1, SFT2D3, SLC4A11, MCL1, CR1, KDSR, MEGF8, CP, DBX2, LIG3, SCUBE3, OXT, RMND5A, PPIB, KIF24, SLC16A9,
FCHSD2, PLA2G12B, HOMER3, NDUFAF2, EFHC2, KANK1, MIR487B, DCAKD, DHDH, PRR13, RYK, USF3, SCML2, SESN1, AMMECR1, EFCAB13, SAV1, IBTK, PRPF3, ADAM17, LINC01590, HDHD2, DKK3, MRPL35, CELF1,
MPLKIP, NDUFC1, HACE1, PGAP1, RBM25, KNTC1, LOC100507377, DDX39A, ACOT11, PRPSAP2, MARK4, SEC23A, ADAMTS13, NAA10, FAXDC2, TEPSIN, FRS3, LRTOMT, FGD6, ARFRP1, EPS15, NMNAT3, PARN, CCDC88A, NCAPH2,
POLR3H, PKD2, ASB6, RILPL1, SMC2, HELZ2, C17orf58, AXIN2, PRADC1, PKN3, FAM86C1P, ABRAXAS2, RAVER1, SHCBP1, ELAVL3, MIR497HG, SEC31A, H3-4, EXT2, C8orf44, NFATC3, C1orf50, CC2D2A, SERHL2, BMAL2,
TAFA3, PLEKHG4, PEX10, FAM89A, PTDSS2, KRT79, COQ3, MIR4526, DYRK1B, INPP4A, CHD2, SACK1G, MYC, SGSH, DDX21, ABHD16B, PHF10, FBL, LOC286190, IL36R, FOXA1, KBTBD8, SLC60A2, MIR3922, DLX1,
ALDH2, ANP32E, RPS4X, DEGS1, NEURL2, ELOVL3, NUDT22, SLC32A1, SLC9B2, MECOM, FAM193B, LRFN5, INPP5A, FAM3A, POLR3GL, COCH, ANO1, PTAR1, IQSEC2, RPF1, MPG, PRKAR1A, HDGFL2, MIR3199-2, MIR4488,
PAM16, CDIPT, COPZ1, CAT, NAA38, OR1J1, PABPC4L, MEIS2, VPS50, KLHL26, LOC283693, ARMC8, CTBS, CCDC6, MELK, KCTD16, ATG12, GOLGA2P5, CTC1, ADGRV1, MIR3158-1, IGFBP6, MAN2B2, EIF5A2, NPC1L1,
KLHDC1, CRYAA, MAPK11, SLC25A36, KATNB1, INTS1, BRD3OS, PHKG1, POP7, ARL8A, CNIH2, RPL18, CHRNA10, RAD51, B3GLCT, DNAAF5, HEATR5B, HDAC6, RPS19, AP1S1, RUNDC3A, LRRC75A, PIK3R4, PLPP1, LRRN4CL,
MIR125A, PRKD1, NBR1, PDZD9, RAD51C, IMPDH2, CFI, RPP38, FAM185A, DOCK9, ANXA2P2, CPSF6, LOC643201, GUF1, CDCA8, KRT19, BCAP29, DIRAS3, ABTB2, JAK2, DHODH, DTX4, NRROS, ADIPOR2, SACK1D,
LANCL2, FERMT3, RIT1, CNOT11, GRIK3, LMO4, KRTAP5-10, SIAH1, GSTM2, RENBP, CD151, ADCY9, MIR200B, PRKRIP1, OR51F2, MIR4712, ACD, TSLIG3B, NIFK, CCDC186, HOXB2, BTG3, BEX4, ANGPTL5, MTRR,
HNRNPA2B1, ERBB2, LOC100129917, MIR4738, ARHGAP5-AS1, PTPRM, GPER1, FAM234A, MAB21L2, C16orf89, PCBP2, ANKRD33, DHX58, CSDE1, IL17D, METTL3, CERS6, CLN3, FCN3, MCM2, ASH1L, SLC25A27, CDA, IP6K1, RBM39,
GNG4, CPNE2, BIRC2, ISY1, PLCH2, MIB1, MIR4722, S1PR2, MRC2, RTBDN, ANKS1A, RABAC1, SLC43A2, LOH12CR2, PSPH, RNH1, CCDC152, PREX2, ACADVL, ATP5F1A, OR4D11, MESP2, RPRD1A, SLC38A9, NAP1L4,
MAP2K1, ANXA6, RMRP, NPHP4, HGC6.3, OCIAD1, SAXO1, PARP2, PPP1CB, DHRS12, CHMP4C, HIPK1, MTHFS, MDM4, BLOC1S5, KARS1, PABIR3, TEDC1, RAD50, LY6S-AS1, CDKN3, SH3RF3, B4GALT6, KLHL3, NHSL1-AS1,
LEPROTL1, EFL1, APOLD1, GON7, MAN2A1, MCTS2, PRR18, SDHAF4, MIR1257, NRL, IFT25, ATAD2, CDC42BPG, GPRIN1, MIR548B, POLD2, FAHD1, MUSK, PPM1D, PCOLCE, ECD, NCKAP1, ATP6V1D, NTF4, LINC00336,
PURG, CEBPA, RB1, FAM117B, NDUFB1, BTNL8, SLX4IP, PYDC1, ARID3B, CSF3R, S1PR5, ATP6V1C1, NFRKB, PAF1, ABCG4, LOC151174, FES, RWDD3, NCAM2, KCND1, MVK, ALG13, NODAL, PCDHAC1, CLCC1,
SLC35B3, NUDT8, LIAT1, NLGN3, MIR1208, RAB5IF, BOLA3-DT, LOC284648, SETDB1, CHLSN, PHOSPHO1, ARSK, PRR29, MAMLD1, COQ6, ELP5, RABEP1, PRH1-PRR4, CDK4, IL22, DVL1, H1-4, GORAB, MAN2A2, CIMIP2B,
BTBD19, MIR648, NLRC5, RCN3, ALX4, SLC19A2, AP5Z1, AUNIP, MIR4726, SIKE1, HTR7, MIR502, LSR, RNF32, MRPS14, PTPN9, NIPSNAP3A, RSL1D1, NAMPT, FIGNL1, CYLD, PBLD, PPM1A, KLHDC7B, ABHD6,
OPN1SW, LRRC8C, NRIP1, CPSF2, SAPCD2, PPAN-P2RY11, NMB, LIG1, GATB, CDC27, SGCG, HSPA5, LINC00696, DEPDC1B, SDF2, LCA5, KRTAP24-1, MICAL3, GRPEL2, LRCH4, SPATA31H1, MIRLET7I, EEF1AKMT1, MIR7-3, KDM6B,
C1orf21, CCDC22, SLC39A11, DHX15, PARP14, IPMK, MRE11, COL16A1, PCDH9, GGPS1, MMS22L, PPP6C, MRPL55, DBH, HS2ST1, MIR4260, OR1N2, PPP1R14D, MAP7D3, SEMG1, ASCC1, HRK, CENPO, CXCL12, H2BC21,
LMBR1L, KCTD1, SENP2, KCNA7, PHTF1, SMARCA5, CARD11, MIR1292, B3GNT3, CLSPN, SLC66A3, LIPT1, KIF19, HDAC3, MED10, LRRC24, LINC00475, SLC25A3, PFN4, ATR, FZD1, WASHC2C, LARP4, CSTPP1, ADAMTS18,
SEPTIN12, CCDC74A, MLXIPL, ADAMTS19, ACSS2, EDNRA, SERPING1, RPUSD2, FLT3, AGO3, RFC2, FBXO34, CNTD1, CHST14, CACNA1F, MRPL16, SAMD14, SCN3B, KCTD18, ATP11B, ARMC12, PIP5K1A, FLJ12825, KANSL2, LOC100507091,
AHCYL1, GUCA1A, PSMA3, ARHGAP4, HPS1, PRR14L, SAAL1, LINC00028, PNPO, HEATR5A, KCNN3, RPLP2, DNTTIP2, GEM, AP3M1, FGGY, CFAP43, GMNN, RSL24D1, DCPH1, BZW1, MANEAL, PPP1CC, NT5DC3, CMC1,
SLC35C1, CCRL2, C2orf72, KPTN, HTT, CRYBG1, CACNA1E, CCDC124, ATN1, P2RX7, NASP, GPR161, PLCL2, C2orf76, MRPL19, SLC25A45, MFSD6, CA5BP1, C2orf68, RALY, KLLN, GTPBP10, OR7A10, POP4, PARP6,
RBM5, LACTB2, CYB5R3, PRX, HAUS8, LINC00324, ISG20, NOC3L, CYTIP, AFF1, RRP8, CEP170, PSMA3-AS1, SKAP2, OBP2B, MAP2K3, DYSF, CUTA, RPRD1B, RAB40B, MIR598, RIN3, LRRC14B, CSTF2T, KLK5,
PARPBP, AARS1, GMCL1, ERICH1, CTRC, ACAT1, C20orf96, CANX, PDIA3, EPPK1, PYCR2, HDHD5-AS1, B4GALT3, ARL2, KRT35, EMC7, COMMD4, EPDR1, MICALL2, ATMIN, MEX3B, MIR1205, PRDX3, METAP2, CCDC61,
SLC22A7, PDSS1, EFHD1, DDX10, GLDN, ARHGAP26, RP2, LOC100130700, BCL7B, KHNYN, BTBD10, GRIN1, GALNTL5, FGF18, CLK3, CEACAM16, COMMD10, LRRC32, PRSS53, SLC29A4, SH2D7, MIR4258, BID, ARHGAP5, CHEK1,
DDX11, CD40LG, HLTF, EFR3A, BUB1B, ANKRD62P1-PARP4P3, CTSF, NAB1, DTNBP1, EDAR, FTCD, ACTN3, CUL1, DLL4, ARC, NCR1, DDHD2, ENOX2, SCCPDH, CYB561A3, MVP, SAMD10, METTL4, PYGL, MYB,
CLUL1, ATP7A, AKR1E2, GARIN5B, MAPK15, METTL5, GRN, SEL1L3, MIR10A, CD79B, SCG5, PLA2G15, ALG11, NDUFS5, HCG26, KRTAP10-6, MT2A, BAZ1A, PEX5L, ATP6AP2, SLC15A4, ARL15, PHF2, RPP14, RORC,
LOC100507140, MIR365A, ARFGAP3, CLASP2, MYO18A, AQR, RETREG3, PLPPR3, RGS9BP, FLJ33534, PHC3, SLC35B4, ELOVL5, DDX3X, MIR3613, BORCS8-MEF2B, ANKS3, NGRN, CEMP1, NXNL1, PRCP, PRRT4, FBXO4, ABCC11, ARL5B,
CNPPD1, PARP3, CLU, CHD8, PEAK1, PWP2, PCNX1, RUFY3, NFS1, PEX14, MIR496, OR1J2, SEPSECS, SHISA9, MT1G, SLC45A3, CMTM2, GFI1, PKMYT1, IDH3A, C10orf55, SEC63, MID1IP1, RPL27A, CAMK4,
ENKUR, LYPLA1, RPS3, EFNB3, COQ2, COA5, MOSMO, POLRMT, FAS, A4GALT, FAM90A1, GAB4, GPX8, SLC35H1, FMNL2, KDM5B, DEPDC1, PEX2, MIR4322, GATAD2A, MIR769, H2AZ1, DCLRE1B, RAE1, IGSF9,
MIR1185-1, PSMD3, PC, FREY1, SCYL3, CALCB, ANKLE2, LRRC36, PPP1CA, GAMT, MBD2, LINC01963, RPS19BP1, PSMA7, ADIPOR1, LOC285889, LOC100499194, CHAF1B, CELF6, SLC25A33, CLDN15, ORC6, PRRC2C, FAM47E, C15orf61,
CRYBB1, FN3KRP, NSMCE3, ERMAP, PPP2R5D, AP2M1, S100A1, MED17, PKN1, DEDD, DCAF10, REXO2, LBX1, RBM48, SH3GL3, PAFAH1B2, CYP2E1, FUZ, RCCD1, MIGA2, ENOPH1, DTX3L, MIR1322, FAM86FP, CHN2,
PCDHGC5, PRDX4, PANX2, ETFRF1, KRTAP20-1, BCL2L12, CPAP, RBMXL1, CTSW, BTF3L4, DELE1, OR4K2, ATP6V0A2, MACC1, MIR9-3, MIR450B, RETSAT, MARCHF9, PLAC8, EPHA10, EIF2S2, RAB3GAP2, RIC8B, CFAP77, HCST,
RAD54L, PRSS55, LYRM9, NEURL1, MSC, MDS2, MIR4278, ATAD3B, HES6, EVA1B, EIF4EBP1, LONRF2, GFPT1, PDCD11, MIR3620, JUN, RBM26-AS1, LTBR, FEM1C, ENDOU, RIF1, GLO1, APTX, CAMLG, DBT,
EFHB, CRY1, SCLT1, DAD1, MIR600HG, EID2, HYMAI, MRPS28, COIL, MTREX, PUF60, DDRGK1, GIT1, ANGEL1, EIF4G1, SLCO1A2, ARPC5, PDIA4, GPR160, CCNT1, PECR, KLK1, CCT2, MIR1539, DRC7,
CEP44, PGGT1B, FAM13B, GOT2, ALKBH4, HIGD2B, CLDND1, LOC100128164, MAMSTR, APC2, ERH, IKBKE, PLCG2, PRKRA, ESR2, GATA1, ASCC2, MLLT6, MCTS1, RTN4RL1, SH3BP1, ARHGEF38, PIAS2, PLP2, HNRNPU,
FBXO30, PKIG, OR51V1, DUSP7, DYRK2, DET1, CCKAR, FBXO11, MGAT5, RAB5B, FANCE, MRPS25, RBM12B-AS1, POLK, HHATL, AP1AR, SHANK1, KLHDC9, C11orf65, ATP5PB, JRKL, KTI12, ADAM5, LYAR, DNASE1L2,
NFE2L3, DIP2B, LCORL, CSF1R, S100A3, MCMBP, SETD2, MIR181D, LRPPRC, NDRG3, HMBOX1, PKLR, MIR2110, NIT2, BRINP3, DHRS4L2, GLUL, OXCT1, MIR3667HG, FOXO3, MARCHF5, DPCD, RSBN1, RBM41, GARIN1B,
AQP9, ANKRD13C, PLOD1, GPR151, JMJD7-PLA2G4B, PHF14, DDIT3, BLK, LIN7C, ING2, MIR3659, LINC00115, GHRH, BPNT2, FKBP11, NRDE2, PTPRN, MIR128-1, EDN3, NUBPL, ROCK2, EXOC3L1, SIRT5, SFT2D1, SFXN3,
PDXP, RAB4B-EGLN2, IPO8, PFKP, DMAC2, RHBDL2, PCBP3, ADGRA2, DNAJC30, MRTO4, PDPK1, SH3BP5L, CTSB, SLC35E3, SH2D1A, SAR1A, MIR4651, PUM2, PRCC, RNF141, COL15A1, KCTD20, PPP2R3B, SELENOH, LHX2,
DLGAP5, NUP155, LGALS9, NABP1, MIR1915HG, DAPL1, KDM7A, SFMBT1, CPSF7, NSMCE1, ING3, SLC10A6, GTPBP8, CYP3A5, PPP2R3A, MSL2, ACSL4, FRG1, MAT2A, CHAC1, OGG1, EMSY, CYP2S1, SCRT2, C19orf53,
LRRC10B, JAGN1, RPS3A, SERHL, PIP4K2B, LOC100507424, GOPC, POLD3, RAC2, MIR4645, RAB41, MED9, CES3, PPARA, PHF7, PCSK9, ERCC6L2-AS1, RMC1, MRPL49, KLKP1, PRDX1, ORC5, GABPA, ELP2, HSPE1-MOB4,
ATG5, MIR24-2, IARS1, MEX3C, INTS7, BORCS7, FAM151A, PRIM2, COPS8, PLD6, GUSB, TLNRD1, RAB35, RANGRF, ATP6V1E1, ENO2, SLK, MIR3616, CMC4, MANBA, B4GALT1, NAPA, CBR4, IRF2BP1, GARIN1A,
DIPK1B, ATP6V0D1, CEP43, MIR184, CHST11, SERGEF, ZNF22-AS1, LAG3, EXO1, BTBD8, POLL, SLED1, RHOBTB2, ARHGAP24, GOSR1, PCED1A, CAPN15, RAP2B, FIZ1, KCNH8, MBTPS1, APMAP, PEX12, MTMR14, SFT2D2,
SLC6A17, PPP2R5C, PRUNE1, OR2Z1, EPRS1, CNMD, BRAP, NHERF2, IFT52, CYB5R4, MTURN, MIR4795, SLC8B1, GDF9, H3C11, FLJ16779, FLJ37035, ETFBKMT, PGRMC2, SLC50A1, PIGF, IQCH, PSTK, IL4R, EIF3L,
ABHD3, ADH4, SCGN, NFIX, MACIR, CNTNAP2, AARSD1, DMGDH, PLEKHA3, HNRNPA0, XTBD1, CYB561, NKX2-6, PPA2, NSUN5, FAM171A1, CTIF, FGD2, NR1D2, OR2A12, IQGAP1, FBXL2, CTDNEP1, MRPL43, GNAT2,
ATG16L1, PLD2, ING1, PSMA4, NDUFA7, C14orf39, SLC25A35, CLRN2, LONP2, LY6D, EGR3, ETFA, CCDC57, FLJ42102, CERS1, RTL8A, HIP1R, LOC93432, ATP6V1A, NXPE3, BCAT2, ACAA2, RPL26, PNMA8B, CPNE7,
RPL9, MCRS1, KATNIP, CUL4A, PYCR1, APPBP2, SEPTIN1, CERKL, JDP2, KLHL42, DEFB132, MIR1827, RABEPK, MYG1, PAXIP1, SNHG32, OSBPL11, CCAR2, ELL, LOC100505549, NDUFS4, PPP4R2, PSMB6, SLC35D2, MIR4647,
CCDC167, CENPF, CASZ1, NLRX1, RPS29, SLC61A1, ICE2, ANKRD33B, SLC18A3, DNAJB14, AKR1A1, CDC25A, GPKOW, PROSER1, MIR3655, PDE3B, KRTAP12-1, MCEMP1, CREM, KYAT3, RTF1, H3C3, CD274, FZD5, MCM8,
RAD51AP1, MIR4531, FRZB, FCGR2A, AKNA, EXOC8, OR10W1, KLF15, FCHSD1, PRMT6, MAPK1IP1L, AVPR2, CSTF3, CUEDC2, OSTF1, CREG1, ANP32A, SCNN1D, MAPK8IP1, RPS16, ARHGEF37, ADIRF, CIDEA, LHFPL4, CTNND2,
PPP5C, ASPHD1, MUCL3, KCNS2, MCM7, ABHD14B, FAM8A1, FAM168A, JPH3, GPN1, NKD2, LRP11, EML5, HIGD1A, CCDC28B, RAB6A, ERCC6L, C1orf35, FNIP2, HRH2, HERPUD1, HERC6, EVL, NHLH1, OPRL1,
PRPF40B, FTCDNL1, RFX2, SLC35A3, LRRC73, ASAP2, NFIL3, ADO, PRKAG2, ELAC1, SF3A3, MRGPRX1, CALB1, RNF103-CHMP3, DBIL5P, ADRA1A, LOC440117, ARFGAP1, LINC00304, PCDHB19P, NDUFA1, RFK, RELB, ERCC3, MRGPRF,
COPA, SAE1, DLX2, KCNC3, GRM7, SCN10A, FAU, LRRC45, CMSS1, CHCHD10, PPP1R12A, KBTBD6, CRY2, CBX1, MIR4729, GNB4, SLC1A3, MANSC1, MT1A, FCER2, COPB2, CASQ2, LAGE3, GM2A, FTL,
CCDC175, FOXO1, GADD45A, CADPS2, CCDC25, PEX5, C2orf15, AZU1, FETUB, IFT122, CYP2B6, ISG20L2, FNTA, PITPNM1, RIMKLB, PPM1K, LINC02716, FBXL22, NHS, SANBR, RFC1, MIR4291, CCNB1, CENPU, ZBED8L,
RAX2, RAD21, CIMAP3, BAHD1, NDUFB6, FZD3, ANKRD2, KIF5C, ATP6V1G1, MGST3, COPS3, FKSG29, RAB11B, NSUN2, MBD3, SDHB, OR1L1, HPCAL1, FBXO8, DPEP1, GOLGA7, REEP6, HTATSF1, MIR202, MAVS,
BIRC3, ESPNP, SLC25A29, CT55, SERPINA13P, MINDY1, MIR921, SMARCC1, FGF3, FMO5, DAPK3, MAP3K9, MIR1236, OMA1, MOCS1, COL26A1, COL2A1, PRIMPOL, FBXL8, C3orf52, GRINA, NOL6, LOC154449, KAT5, ADCK2,
DNAJC8, POU2F1, SLC71A3P, CCNK, EVI2A, E2F3, CYS1, DOT1L, CD68, NOP10, SGCE, ODAD1, NOTCH2, SLC39A13, LRG1, PCNX4, NEBL, BTBD9, MYLIP, AP2A1, CCDC127, LEAP2, MYLK3, ITPK1, C1orf122,
ANGPT2, PSRC1, EMILIN2, POLB, INKA2, CXCL16, H2BC17, PTS, FSD2, ANKRD36B, ARMC9, PSMG2, MYADM, LOC391322, DNHD1, RAB24, GRK5, PDLIM5, FABP6, PTEN, MTBP, HNRNPLL, LGR5, DEFB124, CC2D1B,
PDF, PRSS23, CDK6, EME1, RPE, NT5M, MCHR1, HSD52, RNF187, IGF2BP1, SECISBP2L, CATIP, MRAP2, SEC14L5, ADGRB2, HDAC2, MYD88, ASPSCR1, DENND6A, APH1B, NEK1, PPP1R2, FAM86C2P, NAA60, ACTR5,
PIH1D2, LOC643542, DDAH1, SETDB2, ELL3, LYZL6, CNBP, CETN4P, CPEB3, EXOC7, CFAP92, SBF1, MIR770, ADCY8, FGR, SLC25A17, KLF7, SERPINC1, C1orf56, FBXO15, P2RX5, MIR363, MEI1, CERCAM, C1orf54,
PRICKLE4, EBP, ALS2, DRC2, RSRC1, SIRT3, ABHD4, NPFF, PET117, CHAT, CHCHD2, KIAA1143, GOLGB1, ANKRD29, CLCN2, HOXB6, ANKRD36, GXYLT2, LGI2, GAB1, PSME4, PIANP, RNF103, BNC1, SAMD1,
BLOC1S1, KREMEN2, IL1A, FEZ1, RAN, PPP1R1A, CHRNB1, SLC2A9, NUDCD3, NAP1L1, PRPF19, CATSPER4, CCDC33, ARHGEF2, ELMOD2, DHFR, GAREM1, RNF167, SEPTIN7, MIR3913-2, C21orf58, MGRN1, METTL16, DUSP9, MYLK-AS1,
OXSM, CTNNAL1, SLC16A13, GPR108, MYH10, PLCL1, CASP9, PSMA5, MYRIP, SDC2, FASTKD3, MIR4522, LINC00221, MIR3605, CNTN2, GABRA3, GFAP, BHMT2, PAPLN, SMC4, NKX3-2, BRI3BP, PTP4A1, CDCA4, MIR345,
HIPK2, KCNRG, MIR4689, FAR1, REST, OR10V2P, CDH15, RELCH, NCS1, AEBP2, C11orf68, CCDC137, CNOT6, FGFR4, LOC100289230, CFAP97D1, LRP6, ELMO3, WASHC2A, SLC2A6, HIF1A-AS2, CRYBG2, RASGRP2, MIR4646, NPAT,
REXO1, ADNP2, LINC02897, GATA6, BROX, PPP6R1, PMF1-BGLAP, PCDHAC2, IPPK, ELK3, ABCD3, SAP18, FAM241B, OGT, CUX1, MIR21, RPS12, MDN1, NECAB1, LOC145837, FUBP1, SMARCAL1, RASL12, RAP2C, PYGO1,
HBB, AIFM1, PAFAH1B1, CXXC1P1, FAM204A, PRPS2, PSMD12, CDC14A, SLC12A5, MIR4681, NFIB, KCNE1, FERMT2, HMX3, MGAT3, REM1, PRPF18, MORC2, MMP10, PPP1R12B, HPCAL4, IDH1, PELI3, LTBP4, SEPHS1,
GADD45B, PTCHD1, MRNIP, CCDC141, MIR27B, ACP2, CD160, ATOX1, PTPN4, NEIL1, LANCL3, MIR181A2, GFER, CKAP5, HDAC10, CIBAR1-DT, COMMD2, B4GALT5, BAG5, IRX5, SHPK, IFT88, LOC728739, NUP37, PRMT7,
CTSV, JADE3, MIR128-2, FARSB, SLC39A8, FBXL9P, ABI2, CDKL5, AFAP1-AS1, LINC00319, ATP5MG, HIVEP3, PIK3CD-AS1, ENAH, PDE6B, HSP90B1, LIMK1, CDK5R1, MIR604, SELENOK, SETD9, NPAS1, MIR183, KDM3A, SLC9A7,
COL12A1, NSG1, RFXAP, MIR4441, CINP, RPGRIP1L, CDC20, PLLP, DUSP26, FOXP4, MAST4, IGF2BP2, CNNM3, MYLK4, PRORSD1P, CDCA5, ALOX12B, NR6A1, PLEKHJ1, DDN, MIR4784, CIAO2B, ACAD8, EBAG9, LOC100507346,
DHCR24, EPB41L4A, ANKRD26, B3GNT2, HNF1A-AS1, C18ORF21, MIR3975, MPP3, LOC401052, GFM1, HCLS1, CASS4, EIF4G3, PTPN5, RHBDL3, LPCAT3, SEPTIN7P9, PPP3CC, GPALPP1, CCDC77, AP1G2, RPL21P28, AKR1C1, SLC35B2, PPT1,
GLB1, CCDC89, DNAJC27-AS1, ANP32B, PNPLA8, ADAM30, IFI27, GRHL2, MIR1324, EXTL3, RHAG, RILP, LOC284023, BOD1, C3orf80, BRCC3, LRRK1, ANXA2R, DGKZ, CPZ, COPE, ANXA2, PCNA-AS1, HDDC3, RGL3,
RIMBP2, EIF3B, ENDOD1, SEC13, AGBL4, DKC1, PRKAG3, LOC440700, HSPB1, ADCK5, CD1A, DUSP18, PURB, ODF2, DNAJC9-AS1, MIR1247, CA8, PIK3R3, IL10RB, ALX1, ARPIN-AP3S2, SLC7A14, APOC1P1, S100A11, LOC220729,
BRSK2, MPDU1, POLR3B, CORO6, IGFBP4, MIRLET7E, CA5B, SLC9C2, GAB2, NEU3, PRSS35, MIR150, PES1, SLC22A15, PRELID3A, PSENEN, KRAS, GCOM1, PPP3CB, RESF1, ANAPC13, CBX3, CCDC34, RAMAC, CHCHD7,
ADAT1, CFAP144, PRRC1, RNF10, DHRS4-AS1, NHLRC3, LRRC75B, ARHGEF7, LEMD2, IYD, PRKCE, OGA, DDX60L, MMP24, CPNE3, PPM1L, HS3ST3B1, CYRIB, LRBA, MPRIP, DKFZP434A062, DUSP13B, ABLIM2, MIR1204, MYO18B,
MIR3678, ARHGEF19, AP3D1, PBX4, MIR215, CFAP410, CXorf58, NUDT4, HDAC5, KCNMB2, FURIN, PGLYRP4, ACTL6B, ENTPD3-AS1, DAP, DYNC1I2, MIR4523, BIVM, COPS7B, EBNA1BP2, ANGEL2, COLGALT2, CMTR1, MT1E, FLNB,
SF3B5, PLCXD1, LOC731424, PLA2G1B, CUL3, LOC253573, SCARNA5, GHITM, ARMCX5-GPRASP2, ECHDC3, FAM86EP, PDIA2, GAB3, PNO1, CEP63, DOK1, MIR425, DONSON, PCNT, GPR85, PCDH12, QDPR, NR3C2, CABLES1, SLC30A10,
ACVR1C, RAD51AP2, KCTD2, ISCU, CAPSL, CCM2, SLC5A3, MGA, LMTK2, GCC2, MAP1A, OR1Q1, PRSS22, D2HGDH, BTRC, LOC441601, KRTCAP3, VCF2, AKR1C8, LINC00520, EIF3M, MIR4457, RNF138P1, MAGOHB, LOXL4,
ADCY3, MIR933, NCOA2, MIR4659B, SLEAR, GOLM1, INSM2, CFAP20DC, OTUD7B, CD81, RCAN2, RHOB, SLC25A28, NSFL1C, SLAMF6, FAIM, CHUK, PRRT3, SDC1, EXD1, PSME3, SLC31A1, PATL1, POLR2E, OR6W1P,
ARHGAP21, CHML, IFNGR1, CALB2, FBXO22, GPR15LG, MIPOL1, NR2F6, MAX, LDHA, PGS1, CAPN11, DZIP1L, ATP5PO, P3H3, MAGED2, SH3RF2, MIF, ANKRD18B, LTB4R, CCDC110, RPL39, CHDH, LOC158435, ACTR3,
RPL4, CEL, RAI1, GOLT1B, HACD2, MMS19, ASAH2B, LINC02878, MAP7, EIF5B, ADAP1, P2RX4, EBF1, NUP93, F2RL3, CA11, ARID5A, POU3F1, SEC23B, CYP11B1, BARD1, NOA1, NPPC, SGK1, CSNK1G1,
RNF44, CIDEC, ANKIB1, EXOC4, GOLPH3L, LINC00158, SHMT2, KIAA1586, EVI5, EPHX2, DIAPH2, RRP36, DAGLA, BLOC1S6, CEP20, SCN2B, DZIP3, SLC22A11, CYP4F3, RUBCN, KDF1, GLS2, PRKG1, ASXL1, ME2,
MIR194-1, MUC4, MIR4324, GLRA4, CD44, MIER1, BCAR3, OXA1L, LOC389705, VPS26C, ERN1, KIF2C, MKS1, MIR1538, FAM114A2, BET1, SKIDA1, DENND2C, MORC3, C4orf36, CALM3, LTF, LRRC38, FTHL17, PJA1,
ARMC5, ALDH4A1, AACS, LONRF3, CCDC9, HSD11B2, MRPL27, CEP85L, MCF2L-AS1, ECI2, IQUB, NOS1AP, GRK4, PLEKHO2, PCYT1A, PADI2, RPS6KA4, SLC5A11, LY6E, FGF10, IPO11, POLQ, AHCYL2, NMU, NGDN,
MAP3K8, NMRAL1, PCDHGC3, NCAPG2, LOC100289673, SLC18A1, AMOTL1, FGF23, INHBC, ACP1, GABPB1, CCL2, FDPS, SMAD3, KIF15, FAM78B, MIR4281, RADX, MARCHF4, DLG1, GPR146, RPS6KC1, MIR4514, PRKAB2, ADRA2C,
LMLN, COG6, LINC00299, CX3CL1, INHA, RAB37, DCTN3, OPA3, CD302, RPS24, BAG4, MIR3649, MED24, MIR3184, DOCK11, ABHD8, LIG4, PACRGL, FABP4, OR6Q1, FNIP1, MIR4741, BDNF, BAZ2B, REV3L,
DYNLL1, ADAM11, SEC62, EI24, CDCA2, APOM, LBH, MESP1, PCIF1, PARD6A, GPR22, MUC20, PALS2, HSPA14, LINC00470, PHKA1, INHBE, KDM1B, MSMB, PCBP1, HYAL2, MED20, MCCD1, POMT2, MAP6D1,
POLR2K, GAL3ST4, BET1L, MIR4449, AXDND1, CPS1, GMPR, MYO7A, CDC34, KCNK3, HDGFL3, ARID4B, IL21, MIXL1, GLI2, FAM177B, ARHGEF9, H2BC8, RPP40, MIR296, RPL41, RPSA2, BTBD2, RAET1G, SLC26A5,
CDK5RAP1, PTGER2, WASHC3, MIR4800, LATS1, PACRG, ATRN, C5orf24, PSMC2, ACAD11, NCAPH, HIPK3, LRP4, PPOX, RBPJ, RCSD1, BZW2, B3GNT5, KRT7, MIR141, H4C2, HSPD1, SCRIB, RPPH1, ETV3,
CHAC2, REXO4, KANSL3, BMS1, LCA5L, MIR449A, GLRA3, HYI, EXOSC9, MTIF3, LINGO3, SECISBP2, MRPL32, SAMD13, PCOTH, RAP2A, RASGRP1, REV1, SF3B2, ARHGAP12, MYBPC3, GPN2, CENPH, PLEKHM1P1, RNPS1,
PCID2, RHOBTB1, AP3B1, MRPS34, MIR194-2, OCRL, PDIK1L, SLC5A6, LIMS1, SERPINF1, ATAD1, CD37, HELB, MYL6B, CTPS1, MOB1B, DNAJC9, MRPL51, SHISAL2A, PIM2, FNBP1, SH3PXD2B, FBXO28, H1-10, HOXB9,
PTPN2, RASSF3, MATN3, CD2BP2, EIF2AK3, HOXA10, FNBP4, CYB5B, ASNS, CCDC82, RPL7A, ACVRL1, RBL1, ATP6V1B1, NHLRC2, NUDT4B, PAEP, MTRF1, LASP1, SLMO2-ATP5E, KHDRBS1, GGNBP2, CIITA, DCTD, EIF4E,
CRELD2, EPHB1, RINL, CA13, ALDH1A1, TSLIG3C, LINC00310, NTS, CLINT1, P4HA2, RPL7, CYB561D1, GPR176, PAXBP1, PIK3R1, SLC35A2, SLC16A1, IGSF1, NDUFAF1, METTL17, LRIG1, KMT5A, MIR3529, RINT1, LINC01548,
ACTBL2, ITGB3, MMP26, MIR1253, SHISA7, ATP2A2, RCC1, MXRA8, KRT2, ARID1B, ERV3-1, FGD1, POLI, GLTPD2, POLE3, SLC13A3, H2AC25, AIFM2, OR52A5, CBFA2T2, MIR3662, CCR4, SAMSN1, SESN3, MEX3A,
ACTL7B, MED19, ATF4, MAP1LC3B, REEP3, FBXO2, ARMCX2, SLC25A23, GDAP2, HMGA2, MOCS3, C2orf69, JPT1, HAS2, RPL13AP17, GPRASP3, MIR543, CYP11A1, MSRB2, NECAB3, SLC26A8, ARB2BP, RNF7, SH2B1, MIR657,
OR2B11, WHRN, ALG2, DPY19L4, LMBRD2, DENND10P1, PSMD10, ENO1-AS1, GPATCH11, INSR, PHAX, KRTAP10-3, PAPOLA, EGOT, RNF123, NR1I3, PVALEF, PGK1, AANAT, LRRC41, PXK, CABLES2, AGFG1, MN1, JADE2,
CD46, BCL11A, GADD45G, FLCN, DCXR, NDUFB3, DGLUCY, SAFB, AASDH, SEMA6C, NAGA, SETD3, PCYT1B, PPP1R13B, RALGPS2, PGR, LSM10, H2AC16, LINC00473, C2CD2, MIR3155A, SAMHD1, CDKN2AIP, NR1H3, ITSN2,
PITPNB, KPNA3, FAM234B, ALKBH7, FLT3LG, MIR4797, DUS1L, PRICKLE3, CYP4F22, DHDDS, SENP1, CAMK2G, MAP3K12, C2CD5, KIF1C, SDHC, METTL13, GPR19, MMADHC, TMT1A, DFFA, RHBG, NUDT2, CPVL, CCDC83,
CEP72, GLIPR2, TIMCC, SLCO4A1, MLNR, KCTD12, MAGEA5P, SLC67A2, IDH3B, ACER3, DPYSL5, FAM32A, CD59, GLMN, ISY1-RAB43, SF3B1, PDCL2, HSPA4, KRT3, LOC100288069, ABRACL, LAMTOR2, FAM216A, RNF181, FAM138D,
DBNL, MFN2, GINS3, REEP5, HSPB3, R3HDM1, AMHR2, BAG2, MAST1, ARMCX3, CORO1B, IL6R, FNDC3A, SH3BGRL2, CMPK2, ABL2, EXTL2, CEP250, PIP4K2A, FAM222A, RAB28, MAPK8IP3, AKTIP, IQCC, PPIC

Link: http://www.ncbi.nlm.nih.gov/gene/3065
